# negative regulation of 3'-UTR-mediated mRNA stabilization

Organism: Rattus norvegicus
Source: Gene Ontology annotations
Aspect: biological process
Evidence codes: IEA electronic annotation; ISO sequence orthology; ISS sequence or structural similarity

Any process that stops, prevents or reduces the frequency, rate or extent of 3'-UTR-mediated mRNA stabilization.

Genes annotated directly (3):
- Mettl16 (methyltransferase 16, RNA N6-adenosine): involved in, IEA; ISO
- Qki (QKI, KH domain containing RNA binding): involved in, ISS; ISO
- Zfp36 (zinc finger protein 36): involved in, ISO

Identifier: GO:1905869
Synonyms: down regulation of 3'-untranslated region-mediated mRNA stabilization; down regulation of 3'-UTR-mediated mRNA stabilization; down-regulation of 3'-untranslated region-mediated mRNA stabilization; down-regulation of 3'-UTR-mediated mRNA stabilization; downregulation of 3'-untranslated region-mediated mRNA stabilization; downregulation of 3'-UTR-mediated mRNA stabilization
Parent terms: is a negative regulation of biological process; is a positive regulation of mRNA catabolic process; is a regulation of 3'-UTR-mediated mRNA stabilization
Regulates: negatively regulates 3'-UTR-mediated mRNA stabilization
